dopamine uptake involved in synaptic transmission
Drosophila melanogaster, Gene Ontology annotations

The directed movement of dopamine into a presynaptic neuron or glial cell. In this context, dopamine is a catecholamine neurotransmitter and a metabolic precursor of noradrenaline and adrenaline.

Identifier: GO:0051583
Synonyms: dopamine import involved in synaptic transmission; dopamine reuptake involved in synaptic transmission
Parent terms: is a dopamine uptake; is a neurotransmitter reuptake; part of synaptic transmission, dopaminergic
Aspect: biological process
Evidence codes: IBA biological aspect of ancestor

Genes annotated directly (1):
- DAT (Dopamine transporter): involved in, IBA
